Organism: Caenorhabditis elegans
Source: Alliance of Genome Resources disease annotations
Evidence codes: IEA electronic annotation

Associated genes (1):
- coq-6 (Ubiquinone biosynthesis monooxygenase COQ6, mitochondrial): implicated via orthology, IEA based on COQ6 (Hsa), COQ6 (Sce), Coq6 (Dme)

Disease: primary coenzyme Q10 deficiency 6
A primary coenzyme Q10 deficiency that has material basis in an autosomal recessive mutation of the COQ6 gene on chromosome 14q24.3.
Identifier: DOID:0070243
Synonyms: COQ10D6; COQ6-RELATED CONDITION; familial steroid-resistant nephrotic syndrome with sensorineural deafness
Parent terms: is a coenzyme Q10 deficiency disease
